GOBP_EPIGENETIC_PROGRAMMING_OF_GENE_EXPRESSION
Mus musculus, MSigDB 2026.2.Mm, GO biological process

epigenetic programming of gene expression

Exact source: GO:0043045

Members (43):
Kdm1b Arid4b Ctcfl Zfp42 Zdbf2 Kcnq1ot1 Arid4a Suv39h1 Dnmt3b Mycn Tet3 Zfp445 Mecp2 Dppa3 Smchd1 Gabrb3 Gsk3b Stpg4 Dnmt3l Zfp57 Cdkn1c Eed Mettl23 Gnas Mta2
Trim28 Tle6 Prdm14 Tet1 Gsk3a Prmt7 Pik3ca Padi6 Ddb1 Morc1 Suv39h2 Dcaf13 Dnmt3a Axin1 Ctcf Ndn a Dnmt1
